# common bile duct disease

Organism: Mus musculus
Source: Alliance of Genome Resources disease annotations
Evidence codes: IEA electronic annotation

A bile duct disease that is located in the common bile duct.

Associated genes (3):
- Slc25a12 (solute carrier family 25 (mitochondrial carrier, Aralar), member 12): implicated via orthology, IEA based on AGC1 (Sce)
- Slc25a13 (solute carrier family 25 (mitochondrial carrier, adenine nucleotide translocator), member 13): implicated via orthology, IEA based on AGC1 (Sce)
- Slc25a18 (solute carrier family 25 (mitochondrial carrier), member 18): implicated via orthology, IEA based on AGC1 (Sce)

Further genes annotated to more specific terms (8):
Apob, Fscn1, Msln, Mtap, Muc1, Muc4, Muc5ac, Tymp

Identifier: DOID:4137
Synonyms: common bile duct diseases; common bile duct disorder
Parent terms: is a bile duct disease
Child terms with annotated genes: common bile duct neoplasm (8)
